Organism: Homo sapiens
Source: MSigDB 2026.2.Hs, GO molecular function

Members (7):
- KDM1A (lysine demethylase 1A)
- KDM4A (lysine demethylase 4A)
- KDM4B (lysine demethylase 4B)
- KDM4C (lysine demethylase 4C)
- KDM4D (lysine demethylase 4D)
- KDM4E (lysine demethylase 4E)
- KDM4F (lysine demethylase 4F (putative))

Gene set: GOMF_HISTONE_H3K9ME2_H3K9ME3_DEMETHYLASE_ACTIVITY
histone H3K9me2/H3K9me3 demethylase activity
Exact source: GO:0140684
